Organism: Homo sapiens
Source: Enrichr library Elsevier Pathway Collection
Set type: genes taking part in a curated pathway
Resource: http://www.transgene.ru/disease-pathways/

Genes (24):
SLC5A5, TNF, HLA-DRB3, TG, IL6, IL1B, TAB2, CD1C, HLA-DPB1, CXCL10, SCGB3A2, IGF1R, IL4, CTLA4, TSHR, ICAM1, AITD1, FAS, IFIH1, CD40, IGF1, IFNG, TPO, IL1A

Gene set: Proteins Involved in Graves Disease
